Set: TG(15:0/24:1(15Z)/20:4(8Z,11Z,14Z,17Z))
Species: Homo sapiens
Database: Harmonizome dataset HMDB Metabolites of Enzymes
Link: http://www.hmdb.ca/metabolites/HMDB43390
Set type: metabolite
Association: protein-metabolite associations by manual literature curation
Measurement: association by literature curation

Genes (34):
PNLIPRP2, APOA5, APOE, PNPLA3, APOC3, P4HB, LIPG, CPT1A, PLB1, LIPA, CD36, APOB, PNPLA4, SLC27A1, MTTP, APOA1, LIPC, MGLL, LIPE, CEL, CPT2, MOGAT1, MOGAT2, CPT1B, LPL,
CETP, PNLIPRP1, CES1, DGAT1, DGAT2, LIPF, PNLIP, APOA4, MOGAT3
